# Fibroblasts, Blood

Organism: Homo sapiens
Source: singleCellBase
Tissue: Blood

Markers, PMID 32640183 (1):
PDGFRB

Papers: Generation of Functional Liver Sinusoidal Endothelial cellss from Human Pluripotent Stem-Cell- Derived Venous Angioblasts
